Organism: Danio rerio
Source: Gene Ontology annotations
Aspect: biological process
Evidence codes: ISS sequence or structural similarity

Genes annotated directly (1):
- gapdh (glyceraldehyde-3-phosphate dehydrogenase): involved in, ISS

GO term: peptidyl-cysteine S-trans-nitrosylation
Transfer of a nitric oxide (NO) group from one cysteine residue to another.
Identifier: GO:0035606
Synonyms: cysteine to cysteine nitrosylation; cysteine-to-cysteine transnitrosylation; S-transnitrosylation
Parent terms: is a peptidyl-cysteine S-nitrosylation
